# branchiomotor neuron axon guidance

Organism: Homo sapiens
Source: miEAA, miRPathDB GO Biological process mature

microRNAs (2):
hsa-miR-148a-3p, hsa-miR-487a-3p
